# hypural 2

Organism: Danio rerio
Source: ZFIN single-gene phenotypes, by affected structure or process
Aspect: zebrafish anatomy

Hypural of the caudal fin dorsal to hypural 1. Supports the lower lobe of the caudal fin.

Genes whose perturbation gives this phenotype (3):
- hoxb13a (homeobox B13a): (decreased distance hypural 3) hoxb13a<udc4/udc4> ZDB-PUB-240120-4
- mafbb (v-maf avian musculoaponeurotic fibrosarcoma oncogene homolog Bb): (morphology) mafbb<zf3556/zf3556> (AB) ZDB-PUB-210407-42
- hoxc13a (homeobox C13a): (decreased distance hypural 3) hoxc13a<udc5/udc5> ZDB-PUB-240120-4

Identifier: ZFA:0001561
Parent terms: is a hypural
